Organism: Homo sapiens
Source: Enrichr library TargetScan microRNA 2017
Set type: predicted targets of a microRNA
Resource: http://www.targetscan.org/

Genes (486):
RBM20, SPOCK2, DCBLD2, HS6ST1, TXNRD3, MSI2, ATAD3A, SLC6A19, RASSF9, RSAD2, ZNF492, SNCB, CLIC5, SMYD4, PCYT1B, ZNF430, ARHGEF7, GGA2, ATP8B1, RGS9, PLPP6, HJURP, H2AZ2, BTG1, HAUS6,
ABCD2, WIPI2, ZBED11, DELE1, COL6A1, SECTM1, DBT, ZNF841, TLNRD1, TBC1D3, ING5, LDLR, FAT3, CRCP, TARS3, AFF1, NFAM1, FAM110B, ZSCAN29, C1GALT1, MYLK4, MECR, NCOA5, ELOVL5, VGLL3,
PHF5A, PBX3, RPS24, CHD5, EOGT, POU2F2, C12orf43, PGBD5, SMURF1, MEF2D, CTXN1, TNKS, GALP, ZNF81, IGFBP3, MTHFSD, PHETA1, STRA6, ASCC1, GAN, FPGT, KRTAP12-1, XKR4, AMMECR1L, ALCAM,
CDH1, ANO5, SFTPB, GRIK3, PAFAH1B2, PTCD3, FBXL18, AMIGO3, EBF1, ADAMTS5, NKX2-8, FKRP, NPTXR, DDHD1, SMAD6, LRP1B, TNFRSF19, TBX3, CORO6, ITPR2, TPBG, UMOD, PPFIBP1, ST6GAL2, DCHS2,
CARD11, PPP2R2C, H2BC18, CTPS2, SEZ6L, CREBBP, ALDH3B2, TEAD1, ZNF449, ZNF320, ARHGAP21, TMIE, VHL, TOR2A, EMB, TP53AIP1, PGR, CD2BP2, PRR11, CYP27A1, TMPRSS13, BMPR1B, STRIP1, GOPC, RABGEF1,
MTURN, CIT, MARVELD3, CHST15, BNC2, SGCD, YWHAG, HTR4, ACVR2B, IBA57, PLEKHG4B, LIMS1, CCDC110, AGPAT5, SH3KBP1, CTDSPL, REEP1, LUC7L3, SNAP29, KAZALD1, KIAA0040, CACNG8, RIMBP2, PLEKHM3, SUPT4H1,
SUSD3, MTA2, GLS, PHETA2, EDA, RPL7L1, C8orf82, HOOK2, CYTH4, ARF1, OPN1MW, MBTPS1, CACNA1C, RAB6B, PLEKHG3, INAFM1, DNAJC25-GNG10, MGST2, CYP4B1, TPRX1, XKR5, KIAA0408, WHRN, NEURL1B, RPL27A,
CPM, ELAVL1, MAPK1IP1L, LPGAT1, MAPK11, ZNF169, ZNF580, NHLH2, TET3, BPNT2, ZNF20, KCNC1, MTCL3, MGLL, SLC35E2B, PIK3R4, CORO2B, C17orf107, ATP5MF-PTCD1, QSOX2, DUSP1, CXCR6, SLC37A1, SLAMF7, ATXN10,
TASP1, BORCS8, SYT7, KATNAL2, TPM3, TBC1D3H, SLC26A1, RS1, USP13, CTC1, MBLAC1, ZNF527, KMT2A, ASB11, RNF185, DUSP7, ADAT2, DLGAP2, SETD1B, ARGFX, MCUR1, CFAP91, GNG10, SLC35E1, PDGFRA,
FADS6, FMN1, CMTM1, PAK6, FIGN, SPTLC2, FAM135B, CDHR3, GPX1, SCAF11, MAEA, AMER3, MACF1, VAT1L, ESYT3, SACK1A, ADAP2, HPGDS, GPD1, TM7SF3, SC5D, POLR2E, OPCML, EPB41L5, PVR,
GSC, C6orf141, ATAD3B, VCL, G6PD, ERLIN2, ANKRD34B, HDAC4, CCDC170, RPS6KA2, TLK1, ZSWIM7, SRSF12, BCL7A, BRD3, C16orf54, GNL3L, EEF2KMT, FAM20A, FOXK1, TMEM26, C6orf89, TCF3, ZBTB42, EGR3,
NKX2-3, EXOSC2, OLA1, HEG1, SLC17A9, LIF, STX1B, SMAD2, DSC2, ZCCHC14, TACR2, TMEM170B, INPP5D, TMEM121B, SLC39A9, TRMO, BCL9, ADAMTS2, PLS3, SLC35E2A, B4GALNT3, SHOX2, CRTAP, LSM6, ATM,
PHLPP2, PALM2AKAP2, NMT2, HSD11B1L, CKLF-CMTM1, OSM, ZNF696, PCGF2, NALF2, ZNF2, OLIG1, CALR, HDAC7, USP36, SPOPL, SHISA9, TPPP, HRK, NEK6, GOLGA3, RPTOR, ZNF704, HABP4, VPS54, ALX4,
NHEJ1, SOX1, NXPH3, TRIM54, STOML3, SPPL3, SLC9A2, ZNF793, TTC38, PPP6R2, PARP11, PCDHB3, CNIH3, RASGEF1C, DLG2, LGALS8, GFRAL, GPRIN1, RER1, PTCD1, KLHL6, PELI1, MARCHF5, MAN1C1, SCRT2,
ZNF182, TBC1D3C, CACNA1B, DUSP3, ORC6, IL17RD, FAM219B, TSC1, CXCL12, DGAT1, BIVM, TRIL, SUV39H1, EIF5, TBC1D3B, TMEM120B, LYNX1, SYCE1L, NIBAN1, SORL1, SELENOI, FOXP4, GNAL, CD59, BCL11B,
JMJD7, SALL3, LRP5L, MPRIP, LGALS9C, ANKRD45, CALU, STIL, ERI1, PABPC3, PLCD4, SLC9A8, XXYLT1, CCDC120, ASPH, DUSP8, INPP5A, LHX1, NDST3, RAB40C, NFKB1, CCDC184, ORAI2, ETS2, CUBN,
SLC25A6, NAA38, THRB, BEND3, SLC60A2, GCNT1, FAM220A, TBC1D3F, VPS18, STAU2, KRI1, ZC2HC1C, ATP10D, TEX2, LSAMP, SLFN13, FZR1, ARHGAP28, GALNTL6, CD99L2, MAP3K2, TBC1D24, AKAP7, TFDP2, MIGA1,
ACTG2, ZNF787, RNF150, MDFIC, SIM2, ZNF518B, TBC1D1, ADAMTSL3, TSC22D3, AP5S1, TRMT44, MPP3, POLR1D, ST3GAL5, MASP2, PTGS1, LAMA3, PLCXD3, CYP7A1, ENAH, SCFD2, TOR1AIP2, SCARB2, NOL12, ZFP28,
VEZT, MAP1B, PBX4, ARHGAP26, MPL, PDE8B, ZMYND10, RAB3B, AJAP1, PTPRB, TRAF6, MDM4, CCNJL, GREM1, OPA3, PGAP3, KMO, L2HGDH, CLCN5, SERPINF2, VCAN, ZNF678, SLC25A15, CFAP410, MAL,
CNR1, MEX3A, C10orf90, MYCBP2, STARD8, TIMM17A, EXOSC6, SLC5A3, SBSPON, CEP63, CALN1

Gene list: hsa-miR-516a-5p
